# TG(20:1(11Z)/18:3(6Z,9Z,12Z)/18:2(9Z,12Z))

Organism: Homo sapiens
Source: Harmonizome dataset HMDB Metabolites of Enzymes
Set type: metabolite
Association: protein-metabolite associations by manual literature curation
Measurement: association by literature curation

Genes (34):
PNPLA3, APOE, P4HB, LIPE, MOGAT2, CES1, MOGAT1, MGLL, APOB, PNLIP, APOA1, PLB1, CPT1A, LPL, APOC3, DGAT1, MTTP, PNLIPRP2, CPT1B, PNLIPRP1, PNPLA4, LIPF, APOA4, APOA5, DGAT2,
LIPG, LIPA, CEL, LIPC, CETP, MOGAT3, SLC27A1, CPT2, CD36

Link: http://www.hmdb.ca/metabolites/HMDB50608
